obsolete regulation of cellular pH reduction
Danio rerio, ZFIN single-gene phenotypes, by affected structure or process

OBSOLETE. Any process that modulates the frequency, rate, or extent of a process that reduces the internal pH of a cell.

Identifier: GO:0032847
Aspect: biological process

Genes whose perturbation gives this phenotype (1):
- dmxl2 (Dmx like 2): (decreased process quality) dmxl2<t26173/t26173> ZDB-PUB-120813-5; (decreased process quality) dmxl2<t21192/t21192> ZDB-PUB-120813-5
